Organism: Homo sapiens
Source: Harmonizome dataset DISEASES Text-mining Gene-Disease Association Evidence Scores
Set type: disease
Association: gene-disease associations from automated text-mining of biomedical literature
Measurement: association by text-mining

Genes (223):
INS, MEN1, SST, GCG, IAPP, NIT1, PTPRN, RPS15, FOXM1, GLP1R, PPY, GAST, ABCC8, GCK, SLC2A2, CHGA, CPE, GAD2, INSR, PDX1, FFAR1, PTPN3, SLC16A1, MRPS31, GIP,
SCGN, CBLN3, G6PC2, KCNJ11, CALCA, HMX1, SSTR1, GJA4, VIP, IL1B, SYT4, SLC30A10, PCIF1, SSTR5, SLC30A8, ICA1, SSTR2, REM2, PAX4, MACROD1, ZGLP1, SYN1, MAPK8IP1, CBLN4, RNF175,
FIGNL1, GPD2, CALCB, VGF, SYT7, IGF2, RPS21, VAMP2, SNED1, KCNJ15, INSM1, RAB3A, ADCYAP1, IRS2, SYT3, CLTRN, NSF, IGF1, SSTR4, NR0B1, CAMK2D, CPA6, HADH, NPY, DDIT3,
FOXO1, TXLNG, NEUROD1, NACA3P, UCP2, POMC, CHGB, FURIN, CSH1, HNF1A, SSTR3, AKT1, CDH4, CSH2, STC1, VSX1, GLUD1, PKLR, PTPN21, PDE3B, GET3, SOX6, SV2C, HMGN2, ERN1,
PGPEP1, PSMB6, SNAP23, DLL1, KCNJ3, NMNAT2, SHB, GAL, CCNB2, GJD2, PCSK1, PKM, CBLN1, SNTB2, SV2B, TRPV2, BTC, ENO2, SYT1, SNX19, MUL1, KCNMA1, NPS, ISL1, STYX,
IBTK, CPB1, CASR, CASP3, SCG5, PTH, KCNJ4, PC, POU2F2, GHRH, PRDM2, SLC15A4, HK1, NKX2-2, CALM3, CALM2, CALM1, IRF1, NPTX1, ADM, MTOR, LRRC25, DNAH8, KCNJ5, FAM3B,
CALB1, SCG3, JUN, LUZP4, MAPK8, NPY2R, SOCS6, SV2A, NCK1, EIF2AK3, ELOVL5, NKX6-1, PDE1C, SNAPIN, MADD, GRP, P2RY1, LHX2, CEL, ATF4, ADCY2, GJA1, RAB2A, UBE2I, CD164,
ZNF79, MNX1, SLC8A2, CSN2, SYP, NLRP2, ESPL1, CCK, STX1A, RAPGEF4, PSMB5, HES6, CHN2, RIMS1, KNL1, GCGR, DPP4, ITPR2, POU2F1, SPOP, PTPN12, GAN, PTPRD, GK, PTPN11,
FOXA2, EIF2AK2, SMS, ATXN10, PRL, HSPA5, TXNIP, VAMP8, NMNAT1, SYN2, PDE8B, GRIN1, PDHA1, HADHA, GRPR, LEP, OGDH, GRIN2D, FOS, FFAR4, PAX6, GLIS3, HSPBP1

Set: insulinoma
A benign tumor of the PANCREATIC BETA CELLS. Insulinoma secretes excess INSULIN resulting in HYPOGLYCEMIA.. A usually benign, well circumscribed neoplasm arising from the beta cells of the pancreas. Patients exhibit symptoms related to hypoglycemia due to inappropriate secretion of insulin. (Experimental Factor Ontology, EFO_0000549)
